# GOBP_ENDOCYTOSIS

Organism: Mus musculus
Source: MSigDB 2026.2.Mm, GO biological process

endocytosis

Members (724):
4933434E20Rik, Aak1, Abca1, Abca13, Abca2, Abca7, Abl1, Abl2, Abr, Ache, Ackr3, Actb, Actg1, Actn4, Add1, Adgrb1, Adipoq, Adm, Adrb2, Ager, Ahi1, Ahsg, Aif1, Akap5, Alms1,
Alox15, Amn, Amph, Ang, Ang2, Ang4, Ang5, Angpt1, Ank3, Ankfy1, Ankrd13a, Ankrd13b, Ankrd13d, Ano6, Anxa1, Anxa11, Anxa2, Anxa3, Ap1b1, Ap1g1, Ap2a1, Ap2a2, Ap2b1, Ap2m1, Ap2s1,
Ap3b2, Ap3d1, Ap3m1, Ap3m2, Ap3s1, Ap3s2, Ap4b1, Apela, Apln, Aplnr, Apoa1, Apoa2, Apoc1, Apoc2, Apoc3, Apoe, App, Appl1, Appl2, Arap1, Arc, Arf1, Arf6, Arfgap1, Arfgap3,
Arhgap12, Arhgap21, Arhgap25, Arhgap27, Arhgef37, Arl8b, Arpc3, Arr3, Arrb1, Arrb2, Asgr1, Atad1, Atg3, Atg5, Atg7, Atp5f1b, Atp6v1h, Atp8a1, Atp9a, Atp9b, Atxn2, AU040320, Axl, B2m, BC051665,
Bcl2l1, Bcr, Becn1, Bicd1, Bin1, Bin2, Bin3, Bltp1, Bmp2k, Btbd8, Btbd9, Btk, C1ra, C1rb, C1s1, C1s2, C2, C3, C4bp, C9orf72, Cacfd1, Calca, Calcrl, Calm1, Calm2,
Calm3, Calr, Caly, Camk1d, Canx, Cap1, Capn2, Carmil1, Cav1, Cav2, Cav3, Cbl, Cblb, Cbll1, Ccdc158, Ccdc32, Ccl19, Ccl2, Ccl21a, Ccr2, Ccr7, Cd14, Cd151, Cd177, Cd209b,
Cd209d, Cd22, Cd24a, Cd2ap, Cd300a, Cd300lf, Cd302, Cd36, Cd44, Cd47, Cd5l, Cd63, Cd81, Cd9, Cdc42, Cdh13, Cdk5, Ceacam1, Ceacam10, Ceacam11, Ceacam12, Ceacam13, Ceacam14, Ceacam2, Cebpe,
Cfh, Cfp, Chrna7, Ckap5, Clcn2, Clcn3, Clcn5, Clec7a, Clec9a, Clip3, Cln3, Clta, Cltb, Cltc, Clu, Cnn2, Cntn2, Colec10, Colec11, Colec12, Coro1a, Coro1c, Creg1, Cryba1, Csk,
Ctbp1, Cts3, Cts8, Ctsj, Ctsm, Cttn, Cubn, Cxadr, Cxcl16, Cxcr1, Cxcr2, Cyba, Dab2, Dcx, Dennd1a, Dennd1b, Dennd1c, Dgkd, Dgkq, Diaph1, Dkk1, Dlg4, Dll1, Dmbt1, Dnajc6,
Dnase2a, Dnm1, Dnm1l, Dnm2, Dnm3, Dock2, Dpysl2, Drd2, Drd3, Drd4, Dtnbp1, Dysf, Eea1, Eef2k, Efnb2, Egf, Ehd1, Ehd2, Ehd3, Ehd4, Eif2ak1, Elane, Elmo1, Enthd1, Entrep1,
Epha3, Epn1, Epn2, Epn3, Eps15, Eps15l1, Eqtn, Ezr, F2rl1, Fcer1g, Fcer2a, Fcgr1, Fcgr2b, Fcgr3, Fcgr4, Fcho1, Fcho2, Fchsd2, Fcmr, Fcnb, Fgr, Flot1, Fmr1, Fnbp1, Fnbp1l,
Foxo3, Fpr2, Fpr3, Gak, Gas6, Gas7, Gata2, Ghr, Ghrl, Ghsr, Gnas, Gpc3, Gpr107, Gpr18, Grb2, Grem1, Gria1, Gria2, Grip1, Grk2, Grk3, Grk4, Grn, Gsg1l, Gsn,
Gulp1, Gzmk, H1f1, Hamp, Hamp2, Hap1, Havcr1, Hck, Hfe, Hgs, Hip1, Hip1r, Hmgb1, Hmmr, Hpca, Hpse, Hras, Hspa8, Hspg2, Icam4, Icam5, Ifitm3, Ifng, Ighe, Ighg1,
Ighg2b, Ighg2c, Ighg3, Ighm, Il10ra, Il15, Il15ra, Il2rb, Il2rg, Il4, Inpp5f, Inppl1, Insr, Iqsec1, Iqsec2, Iqsec3, Irf8, Itch, Itga2, Itga4, Itgam, Itgav, Itgax, Itgb1, Itgb2,
Itgb2l, Itgb3, Itsn1, Itsn2, Jmjd6, Josd1, Kcnc3, Kcnn4, Kcnq2, Kcnq3, Kif3a, Knl1, Lbp, Ldlr, Ldlrad3, Ldlrap1, Lep, Lepr, Letmd1, Lgals3, Lipa, Lman2, Lmbr1l, Lmbrd1, Lpar1,
Lrp1, Lrp2, Lrp6, Lrp8, Lrpap1, Lrrk2, Lrrtm1, Lrrtm2, Lrsam1, Ly75, Lyar, Lypd10, Lypd11, Lyve1, Magi2, Mamdc4, Mapk1, Mapk3, Mapkapk2, Mapkapk3, Marco, Masp1, Masp2, Mbl1, Mbl2,
Mctp1, Mdm2, Megf10, Mertk, Mesd, Mex3b, Mff, Mfge8, Mib1, Mib2, Micall1, Mkln1, Mlc1, Mrc1, Mrc2, Msr1, Mst1r, Mtmr2, Myd88, Myh9, Mylk, Myo15a, Myo18a, Myo19, Myo1a,
Myo1b, Myo1c, Myo1d, Myo1e, Myo1f, Myo1g, Myo1h, Myo5a, Myo5b, Myo5c, Myo6, Myo7a, Myo7b, Napb, Ncdn, Ncf2, Ncf4, Nckap1l, Nckipsd, Ncl, Ndp, Necab2, Necap1, Necap2, Nedd4,
Nedd4l, Neu3, Neurl1b, Neurl3, Nfix, Nlgn1, Nlgn3, Noc4l, Nod2, Nos2, Npc1, Nr1h2, Nr1h3, Nrg1, Nsf, Ntf3, Numb, Ophn1, Ostn, P2rx7, P2ry6, Pacsin1, Pacsin2, Pacsin3, Pard3,
Park7, Pcsk9, Pear1, Pecam1, Picalm, Pick1, Pik3c2a, Pik3c3, Pikfyve, Pip4p2, Pip5k1c, Pla2g5, Pla2r1, Plcg2, Pld2, Pld4, Plk2, Pllp, Plscr1, Plxnb2, Pot1b, Pparg, Ppp3ca, Ppp3cb, Ppp3cc,
Ppp3r1, Ppt1, Prcd, Prkaca, Prkcg, Prkn, Prom2, Pros1, Prtn3, Pten, Ptger3, Ptk2, Ptpn1, Ptpn5, Ptprc, Ptprj, Ptx3, Pycard, Rab11fip2, Rab11fip5, Rab14, Rab1a, Rab20, Rab21, Rab22a,
Rab27a, Rab27b, Rab31, Rab34, Rab39, Rab4a, Rab4b, Rab5a, Rab5b, Rab5c, Rab7, Rab7b, Rab9, Rab9b, Rabep1, Rabep2, Rabgef1, Rac1, Rack1, Rala, Ralb, Ralbp1, Ramp1, Ramp2, Ramp3,
Rap1a, Rap1gap, Rapgef1, Rara, Reps1, Reps2, Rhoj, Rhoq, Rhou, Rhov, Rin3, Rinl, Rit2, Rnasek, Rnf216, Rnf220, Rnf34, Rock1, Rspo1, Rubcn, Rufy1, Sag, Scamp1, Scamp5, Scara5,
Scarb1, Scarb2, Scrib, Scyl2, Sdc1, Sdcbp, Sele, Serpine1, Sfrp4, Sftpa1, Sftpd, Sgip1, Sgsm3, Sh3bp1, Sh3gl1, Sh3gl2, Sh3gl3, Sh3glb1, Sh3glb2, Sh3kbp1, Shh, Siglec1, Siglece, Siglecf, Siglech,
Sirpa, Sirpb1a, Sirpb1b, Sirpb1c, Sirt2, Slc11a1, Slc17a7, Slc2a4, Slc48a1, Slc9a3, Slc9b2, Slitrk1, Smap1, Smpd1, Snap25, Snap91, Snca, Sncb, Sncg, Snph, Snx1, Snx10, Snx12, Snx17, Snx18,
Snx3, Snx33, Snx5, Snx9, Sod1, Sorl1, Sort1, Spg11, Sphk1, Spon2, Src, Srpx, Stab1, Stab2, Stap1, Stat3, Steap2, Ston1, Ston2, Stx1a, Stx1b, Susd4, Syk, Syne1, Synj1,
Synj2, Synj2bp, Syp, Syt1, Syt11, Syt17, Syt4, Syt7, Tafa4, Tamalin, Tbc1d24, Tbc1d2b, Tbc1d5, Tfr2, Tfrc, Tgfb1, Tgfbr2, Tgm2, Thbs1, Ticam2, Timd2, Timd4, Timd5, Timd6, Tlr2,
Tlr4, Tm9sf4, Tmem108, Tmem175, Tmub1, Tnk2, Tor1a, Tpcn2, Trem2, Treml4, Trex1, Trf, Tsc2, Tsg101, Tspan7, Tub, Tulp1, Tusc2, Tyro3, Tyrobp, Ube3a, Ubqln2, Ulk1, Unc119, Unc13d,
Ush1g, Usp46, Vac14, Vamp2, Vamp4, Vamp8, Vav1, Vegfa, Vldlr, Vps28, Vtn, Wasf1, Wasf2, Washc5, Wasl, Wdr54, Wdr72, Wnt3a, Wnt5a, Xkr4, Xkr6, Xkr7, Xkr8, Zp3r

Exact source: GO:0006897
